Organism: Caenorhabditis elegans
Source: WormEnrichr library GO Biological Process GeneRIF
Set type: genes linked to the term through PubMed papers that mention both

Genes (40):
apl-1 aqp-8 cdc-48.1 ceh-20 ceh-6 cep-1 daf-12 daf-16 egl-13 egl-5 elt-2 fkh-9 fos-1 ftn-1 hbl-1 hlh-1 hsp-12.2 hsp-90 htz-1 let-418 lin-1 lin-12 lin-39 mab-3 mir-241
mir-84 mls-2 nlg-1 pha-4 pop-1 ref-1 rpl-8 sfa-1 skn-1 somi-1 sop-2 tra-1 uaf-1 vit-2 wdr-46

Set: regulation of transcription regulatory region DNA binding (GO:2000677)
